# PMC10224255-12987 2023 Article 437.nxml--Pathways Down

Organism: Homo sapiens
Source: Enrichr library Rummagene signatures
Set type: gene sets mined from supplementary tables of open-access papers
Resource: https://rummagene.com/

Labelled down (23):
DNA2, LIG1, MCM2, MCM3, MCM4, MCM5, MCM6, MCM7, PCNA, POLA1, POLA2, POLD1, POLE, POLE2, PRIM1, RFC2, RFC3, RFC4, RFC5, RNASEH2B, RPA1, RPA2, RPA3

Study: PMC10224255
